Parkinson's disease 20
Xenopus tropicalis, Alliance of Genome Resources disease annotations

An early-onset Parkinson disease that has material basis in homozygous mutation in the SYNJ1 gene on chromosome 21q22.

Identifier: DOID:0060898
Synonyms: early-onset Parkinson's disease 20; early-onset Parkinson disease 20; PARK20
Parent terms: is a autosomal recessive disease; is a early-onset Parkinson's disease
Evidence codes: IEA electronic annotation

Associated genes (1):
- synj1 (synaptojanin 1): implicated via orthology, IEA based on SYNJ1 (Hsa), Synj1 (Mmu)
